Organism: Macaca mulatta
Source: Gene Ontology annotations
Aspect: biological process
Evidence codes: IBA biological aspect of ancestor; IEA electronic annotation

Genes annotated directly (4):
- CDH3 (cadherin 3): involved in, IEA
- KRT16 (keratin 16): involved in, IEA
- IVL (involucrin): involved in, IEA
- KRT2 (keratin 2): involved in, IBA; IEA

Genes annotated directly: involved in, IBA (20):
- KRT80 (keratin 80)
- KRT79 (keratin 79)
- KRT1 (keratin 1)
- KRT85 (keratin 85)
- LOC718942 (keratin, type II cytoskeletal 6A)
- KRT84 (keratin 84)
- KRT71 (keratin 71)
- LOC718983 (keratin, type II cytoskeletal 1b)
- KRT75 (keratin 75)
- KRT82 (keratin 82)
- KRT78 (keratin 78)
- KRT74 (keratin 74)
- LOC697511 (keratin, type II cuticular Hb1)
- KRT3 (keratin 3)
- KRT76 (keratin 76)
- KRT73 (keratin 73)
- LOC100424162 (keratin, type II cytoskeletal 6C)
- KRT86 (keratin 86)
- KRT4 (keratin 4)
- KRT7 (keratin 7)

Further genes annotated to more specific terms (5):
TGM1 KRT10 CERS3 CASP14 PI3

GO term: keratinization
The process in which the cytoplasm of the outermost cells of the vertebrate epidermis is replaced by keratin. Keratinization occurs in the stratum corneum, feathers, hair, claws, nails, hooves, and horns.
Identifier: GO:0031424
Parent terms: is a multicellular organismal process; part of keratinocyte differentiation
Child terms with annotated genes: cornification (7)
